Gene list: TemporalLobe
Species: Homo sapiens
Database: Enrichr library Human Gene Atlas
Set type: genes expressed above or below average in a tissue or tissue sample
Resource: http://biogps.org/downloads/

Genes (34):
LTB4R2 MAU2 CAMK2A SH3YL1 CRYBG3 ATAD2B SPRED2 HTRA4 CD109 ZNF670 LOC151234 LOC399904 SLAIN2 VGLL3 MBOAT7 AGAP2 ZC3H7B RAP2A KIAA1660 UPK3B TBX4 FMN1 FBXO41 TDP1 RND1
ZNF75A ITGAM KIAA1493 NFYB CBX6 MVP HAB1 SYT15 HIF3A
